# SLC35C1

Organism: Homo sapiens
Source: miEAA, NPInter mature

microRNAs (11):
hsa-miR-30c-1-3p, hsa-miR-218-1-3p, hsa-miR-1229-3p, hsa-miR-30a-3p, hsa-miR-30b-3p, hsa-miR-30e-3p, hsa-miR-200a-3p, hsa-miR-141-3p, hsa-miR-562, hsa-miR-29b-2-5p, hsa-miR-30d-3p
